Set: stx1a
Species: Homo sapiens
Database: Harmonizome dataset GeneRIF Biological Term Annotations
Description: syntaxin 1A (brain). This gene encodes a member of the syntaxin superfamily. Syntaxins are nervous system-specific proteins implicated in the docking of synaptic vesicles with the presynaptic plasma membrane. Syntaxins possess a single C-terminal transmembrane domain, a SNARE [Soluble NSF (N-ethylmaleimide-sensitive fusion protein)-Attachment protein REceptor] domain (known as H3), and an N-terminal regulatory domain (Habc). Syntaxins bind synaptotagmin in a calcium-dependent fashion and interact with voltage dependent calcium and potassium channels via the C-terminal H3 domain. This gene product is a key molecule in ion channel regulation and synaptic exocytosis. Alternatively spliced transcript variants encoding different isoforms have been found for this gene.[provided by RefSeq, Sep 2009] (NCBI Entrez Gene Database, 6804)
Set type: biological term
Association: gene-biological term associations from literature-supported statements describing functions of genes
Measurement: association by literature curation

Genes (3):
- SNAP25 (synaptosome associated protein 25)
- STX1A (syntaxin 1A)
- VAMP2 (vesicle associated membrane protein 2)
